# PTB domain binding

Organism: Bos taurus
Source: Gene Ontology annotations
Aspect: molecular function
Evidence codes: IEA electronic annotation

Binding to a phosphotyrosine-binding (PTB) Binding to a phosphotyrosine-bindin domain.

Genes annotated directly (1):
- NUP62 (nucleoporin 62): enables, IEA

Identifier: GO:0051425
Synonyms: phosphotyrosine-interacting domain binding
Parent terms: is a protein domain specific binding
